Disease: transient infantile liver failure
Species: Xenopus laevis
Database: Alliance of Genome Resources disease annotations
Description: A liver disease that is characterized by elevated liver enzymes, jaundice, vomiting, coagulopathy, and hyperbilirubinemia, and the presence of increased serum lactate and that has material basis in homozygous or compound heterozygous mutation in the TRMU gene, which is involved in mitochondrial protein translation, on chromosome 22q13.
Identifier: DOID:0080778
Synonyms: ACUTE INFANTILE LIVER FAILURE DUE TO SYNTHESIS DEFECT OF MTDNA-ENCODED PROTEINS; LFIT
Parent terms: is a autosomal recessive disease; is a Acute Liver Failure
Evidence codes: IEA electronic annotation

Associated genes (1):
- trmu.L (tRNA mitochondrial 2-thiouridylase L homeolog): implicated via orthology, IEA based on TRMU (Hsa)
